# MDM4

Organism: Homo sapiens
Source: miEAA, NPInter precursor

microRNAs (2):
- hsa-mir-150
- hsa-mir-98
